Organism: Aspergillus nidulans FGSC A4
Source: Gene Ontology annotations
Aspect: biological process
Evidence codes: IEA electronic annotation; IMP mutant phenotype

Genes annotated directly (4):
- sidA: involved in, IEA | acts upstream of or within, IMP PMID:12828635
- ANIA_00608 (GNAT family N-acetyltransferase): involved in, IEA
- ANIA_10080 (GNAT family N-acetyltransferase): involved in, IEA
- ANIA_06234 (protein sidF): involved in, IEA

Further genes annotated to more specific terms (1):
- sidC

GO term: siderophore biosynthetic process
The chemical reactions and pathways resulting in the formation of siderophores, low molecular weight Fe(III)-chelating substances made by aerobic or facultatively anaerobic bacteria, especially when growing under iron deficient conditions. The complexes of Fe(3+)-siderophores have very high stability constants and are taken up by specific transport systems by microorganisms; the subsequent release of iron requires enzymatic action.
Identifier: GO:0019290
Synonyms: siderophore anabolism; siderophore biosynthesis; siderophore formation; siderophore synthesis
Parent terms: is a siderophore metabolic process; is a nonribosomal peptide biosynthetic process; is a secondary metabolite biosynthetic process
Child terms with annotated genes: hydroxymate-containing siderophore biosynthetic process (2)
